Gene list: forebrain neural tube
Species: Danio rerio
Database: FishEnrichr library Anatomy GeneRIF Predicted zscore
Set type: genes predicted for the term from their co-expression with genes already linked to it

Genes (29):
ahi1, aldh1a2, atp6v1h, cc2d2a, cdkl1, cftr, ctnnb1, emx3, foxj1a, gpr151, gsdf, hsp70.3, ihhb, irx1b, irx3b, otx1, pcdh15a, robo3, sim1a, slc2a10, slit2, stmn4, tcf7l2, wnt2, zic1,
zic2a, zic3, zic4, znfl1
